Organism: Homo sapiens
Source: Enrichr library Elsevier Pathway Collection
Set type: genes taking part in a curated pathway
Resource: http://www.transgene.ru/disease-pathways/

Genes (12):
CCND2 CDK4 CDKN2A EGFR GAS1 GLI2 JAG1 LFNG NES NOTCH3 RB1 SMO

Gene list: Glioblastoma, Classical Subtype
